Transcription factor: ATF7 (activating transcription factor 7) (part 3 of 4)
Species: Homo sapiens
Database: UniBind robust binding sites
Method: ChIP-seq peaks with a well-placed motif match, within 1000 bases of a transcription start site; from most of the collection's experiments

Genes with a site, most supported first, continued:
ZKSCAN2-DT, KDM8, NSMCE1, NSMCE1-DT, IL4R, AC106739.1, IL21R, RNU6-159P, LOC124900376, RNY1P10, XPO6, APOBR, SGF29, AC020765.2, ATXN2L, AC145285.3, AC145285.6, AC133550.3, ENSG00000103472, ENSG00000284671, ENSG00000198106, ENSG00000289029, QPRT, RN7SKP127, C16orf54,
AC009133.3, MAZ, AC009133.2, ENSG00000280607, PAGR1, CDIPT, CDIPTOSP, AC120114.2, TAOK2, HIRIP3, INO80E, PPP4C, TBX6, MAPK3, CORO1A, ZNF48, DCTPP1, SEPHS2, ZNF768, ENSG00000278922, ZNF747, ZNF688, AC002310.2, ENSG00000288983, ENSG00000280211,
FBXL19, FBXL19-AS1, VKORC1, ENSG00000255439, BCKDK, ZNF843, AC026471.4, ARMC5, AC026471.1, AC074050.2, CLUHP3, ENSG00000260724, RNA5SP406, ENSG00000260782, GPT2, DNAJA2, DNAJA2-DT, ENSG00000259821, PHKB, ITFG1, LOC100130602, AC007610.2, TENT4B, AC007728.3, CHD9,
RBL2, AKTIP, ENSG00000288801, IRX6, GNAO1-DT, MT1IP, NUP93, NUP93-DT, CFAP69P1, ARL2BP, CX3CL1, ENSG00000260828, ADGRG3, LOC388282, USB1, RNU6-1110P, GOT2, ENSG00000245768, AC092138.1, ENSG00000261234, BEAN1-AS1, ENSG00000260851, TK2, PDP2, RRAD,
CIAO2B, CES2, NOL3, MATCAP1, E2F4, FBXL9P, TMEM208, AC027682.4, SLC12A4, DPEP2, AC020978.6, ENSG00000279621, SLC7A6OS, PRMT7, RNU4-30P, TANGO6, SNTB2, NIP7, COG8, CYB5B, LOC100420066, NFAT5, WWP2, PDXDC2P-NPIPB14P, PDXDC2P,
ENSG00000290709, PDPR, AARS1, DDX19B, ENSG00000260537, AC012184.1, CMTR2, LOC102723786, ZNF23, ENSG00000247324, ZNF19, AC009097.3, AP1G1, ATXN1L, ZNF821, AC009127.1, DHODH, DHX38, TXNL4B, ZFHX3-AS1, LINC01572, ENSG00000279591, PSMD7, PSMD7-DT, AC009053.2,
PDPR2P, GLG1, WDR59, CMC2, CENPN, ENSG00000286221, C16orf46, ENSG00000245059, GAN, ENSG00000289067, AC099524.1, ENSG00000197943, LOC101928446, MBTPS1, ENSG00000260018, LINC02139, MIR5093, ENSG00000279907, IRF8, MIR6774, AC092723.4, C16orf95, C16orf95-DT, KLHDC4, AC126696.1,
ENSG00000260443, BANP, CYBA, MVD, SNAI3-AS1, CDT1, AC135782.3, RPL13, ENSG00000200084, LINC02166, SPATA2L, VPS53, TLCD3A, GEMIN4, DBIL5P, CRK, MYO1C, PITPNA, SLC43A2, RN7SL105P, WDR81, MIR22HG, SERPINF1, HIC1, LOC101927839,
MNT, METTL16, OR1A1, OR3A4P, OR3A5P, TRPV3, ANKFY1, PSMB6, CHRNE, ENSG00000262495, ZNF232, ZNF232-AS1, ZNF594, ZNF594-DT, DHX33, ENSG00000262099, DERL2, MIS12, PIMREG, TXNDC17, KIAA0753, LOC122526780, MED31, C17orf100, ENSG00000274114,
ENSG00000290366, BCL6B, DLG4, ACADVL, GABARAP, ENSG00000279641, CLDN7, ENSG00000262302, EIF5A, GPS2, NEURL4, ENSG00000224647, TMEM95, AC026954.3, CHRNB1, ZBTB4, ENSG00000181222, SENP3, EIF4A1, ENSG00000264772, CD68, MPDU1, MPDU1-AS1, WRAP53, ENSG00000279174,
ALOXE3, TMEM107, ENSG00000266824, MIR4521, BORCS6, AURKB, RANGRF, NDEL1, MYH10, AC087501.1, GAS7, SCO1, ADPRM, ZNF18, ENSG00000289910, ZNF286A, ENSG00000255104, TTC19, ZSWIM7, AC093484.2, CCDC144A, ENSG00000266302, LINC02090, AC055811.1, DRC3,
TOM1L2, ENSG00000280198, ALKBH5, FLII, MIEF2, LGALS9C, ENSG00000290659, TVP23B, AC107982.2, SACK1G, ENSG00000262074, AC007952.4, SNORD3D, EPN2-AS1, B9D1, MAPK7, LOC105371574, WSB1, MIR4522, LGALS9, POLDIP2, VMA12, ENSG00000258924, PIGS, ALDOC,
SPAG5, ENSG00000227543, SUPT6H, SDF2, TLCD1, ERAL1, FAM222B, LOC101927018, TP53I13, ENSG00000290082, GIT1, AC104564.4, SSH2, AC023389.1, NSRP1, AC104984.2, hsa-mir-423, MIR423, MIR3184, CPD, AC127024.2, CRLF3, ATAD5, RPS17P3, AC138207.9,
ENSG00000265118, AC007923.4, RHOT1, LNCMB1, AC005899.3, C17orf75, CDK5R1, LOC105371734, MYO1D, MYO1D-DT, CCL8, CCT6B, ZNF830, AC060766.4, SLFN12L, ENSG00000267321, PEX12, TAF15, AC015849.2, CCL5, RDM1, LYZL6, CCL3-AS1, LOC101927369, CCL3L3,
ENSG00000276755, ZNHIT3, MRM1, ENSG00000275613, DUSP14, AC243571.2, DDX52, NPEPPSP1, MLLT6, AC006449.2, LOC100287808, PCGF2, CWC25, MIR4727, RPL23, SNORA21, LASP1, RPL19, CDK12, STARD3, LRRC3C, AC090844.2, MED24, CASC3, WIPF2,
TOP2A, ENSG00000279775, KRT223P, KRT10-AS1, KRTAP4-8, KRT33A, KRT42P, ENSG00000278954, JUP, NT5C3B, DNAJC7, RAB5C, ENSG00000267261, ENSG00000267658, HSD17B1-AS1, HMGB3P27, ATP5MGP7, TUBG2, RAMP2, RAMP2-AS1, CNTD1, COA3, BECN1, PSME3, MIR6781,
AARSD1, PTGES3L-AARSD1, RUNDC1, PTGES3L, IFI35, TMEM106A, ENSG00000279602, LINC00910, ENSG00000288909, ETV4, TMEM101, TMUB2, ASB16-AS1, SLC25A39, LOC124904009, ENSG00000267634, RN7SL258P, DBF4B, NMT1, DCAKD, HEXIM2, ENSG00000224505, ENSG00000233483, ENSG00000267278, PLEKHM1,
STH, ENSG00000261575, ENSG00000291018, GOSR2, ENSG00000261886, ENSG00000262633, CDC27, EFCAB13, ENSG00000263293, ENSG00000228782, ENSG00000291120, NPEPPS, OSBPL7, PNPO, ENSG00000234494, CBX1, SNX11, HOXB2, HOXB-AS1, HOXB7, ABI3, GNGT2, ZNF652, SLC35B1, AC015795.1,
FAM117A, KAT7, PPP1R9B, H1-9P, MRPL27, EME1, LRRC59, LOC101927253, LUC7L3, UTP18, AC034268.2, RNU6-1158P, TRIM25, AC015912.3, MSI2, ENSG00000286732, CCDC182, VEZF1, AC015813.1, SRSF1, ENSG00000266086, ENSG00000279069, MKS1, LOC105371841, TSPOAP1-AS1,
ENSG00000285897, SEPTIN4, LOC124904154, RNU1-108P, RNU1-52P, RNVU1-34, GDPD1, CLTC, AC091271.1, VMP1, PTRH2, ENSG00000267526, ENSG00000280852, H3P42, USP32, APPBP2, ENSG00000259349, MED13, ENSG00000289293, TLK2, ENSG00000264907, TANC2, AC005972.3, AC015923.1, DCAF7,
ENSG00000288894, TACO1, LIMD2, ENSG00000279369, PSMC5, FTSJ3, SMARCD2, TCAM1P, ICAM2, SNORD104, SNHG25, SNORA50C, ENSG00000281311, TEX2, ENSG00000271779, RGS9, PITPNC1, BPTF, ENSG00000279880, KPNA2, ENSG00000267708, AMZ2, AC005332.4, ENSG00000290793, AC005332.1,
SLC16A6, ARSG, PRKAR1A, ABCA5, ENSG00000228639, LINC01152, LINC02003, SSTR2, ENSG00000264860, ENSG00000265469, COG1, VCF1, MTNAP1, CDC42EP4, LINC00469, GPRC5C, LOC107985074, CD300LD-AS1, NHERF1, ENSG00000266036, MIR3615, NAT9, SLC38A12, FDXR, MRPL58,
JPT1, MRPS7, GGA3, SLC25A19, ENSG00000228007, GRB2, TMEM94, RECQL5, SAP30BP, UNC13D, WBP2, ACOX1, TEN1, TEN1-CDK3, ENSG00000267518, RHBDF2, MXRA7, MFSD11, SRSF2, SEC14L1, TMC6, SYNGR2, TK1, AFMID, ENSG00000289922,
AC100791.2, SLC26A11, SGSH, ENDOV, RNF213-AS1, RPL12P37, CHMP6, CEP131, AC139149.1, HGS, ARL16, CCDC57, AC132872.2, AC132938.2, CYBC1, FOXK2, AC124283.1, TYMS, ENSG00000176912, AP001178.1, ENSG00000264150, SMCHD1, CBX3P2, MYL12A, AP005329.3,
TGIF1, AP002478.2, DLGAP1-AS5, DLGAP1, LOC124900409, NDUFV2, ENSG00000265257, ENSG00000288939, ANKRD12, NDUFV2-AS1, AP001180.2, AP005264.4, ENSG00000279285, PSMG2, SEH1L, ENSG00000279275, MIR4526, AC006557.3, ESCO1, SNRPD1, ENSG00000264289, RBBP8, AC090912.1, MIR4741, CABLES1,
AC011731.1, SLC35D4, PPIAP57, ENSG00000264193, AC090506.1, AC017100.1, TRAPPC8, AC009831.1, RNF138, ENSG00000265008, NOL4, AC104985.1, ENSG00000280406, ZSCAN30, ZNF271P, AC011815.1, ENSG00000279074, MIR3975, RMP24, ENSG00000278986, TPGS2, AC100781.1, PIK3C3, SETBP1, SETBP1-DT,
ENSG00000280365, EPG5, ATP5F1A, ARK2N, LOXHD1, PIAS2, KATNAL2, HDHD2, IER3IP1, ENSG00000267228, SKOR2, MIR4527HG, AC102797.1, ENSG00000279367, ENSG00000279250, ENSG00000267764, SMAD7, ENSG00000267591, MEX3C, ENSG00000280098, DCC, MBD2, POLI, ENSG00000277324, ENSG00000267112,
CCDC68, TCF4, NARS1, ENSG00000231544, NEDD4L, LOC105372143, AC105105.1, ZCCHC2, AC064801.1, BCL2, KDSR, KDSR-DT, SERPINB2, LINC00305, TMX3, RTTN, LOC105372180, TIMM21, FBXO15, AC015819.2, TSHZ1, AC009716.1, ZNF516-AS1, ENSG00000278330, AC125437.3,
NFATC1, ENSG00000279637, ENSG00000286296, TXNL4A, PARD6G-AS1, ENSG00000282508, AC010641.2, MADCAM1, TPGS1, ENSG00000266933, BSG, RNF126, ENSG00000267530, LOC101928450, PTBP1, MED16, RNU6-9, ARID3A, CNN2, ABCA7, SBNO2, FAM174C, NDUFS7, PLK5, AC027307.1,
UQCR11, ENSG00000267059, ATP8B3, AC012615.5, ADAT3, SCAMP4, MKNK2, PLEKHJ1, SF3A2, MIR6789, PEAK3, SPPL2B, LSM7, LINC01775, GADD45B, RNU6-993P, RN7SL121P, AC092068.1, MIR7850, ZNF57, S1PR4, ENSG00000289471, NCLN, ENSG00000279599, FZR1,
ENSG00000266959, ENSG00000279590, CACTIN, PIP5K1C, APBA3, DAPK3, CREB3L3, SIRT6, ANKRD24, YJU2, ENSG00000280247, AC011498.3, TIPE1, DPP9, MIR7-3HG, MIR7-3, FEM1A, AC005523.1, PLIN3, ARRDC5, UHRF1, ENSG00000239524, ENSG00000284490, CLPP, AC011491.3,
ALKBH7, GTF2F1, ENSG00000214347, MIR6790, SLC25A23, DENND1C, SH2D3A, VAV1, ARHGEF18, PEX11G, MCOLN1, PNPLA6, XAB2, PET100, ENSG00000268400, CLEC4GP1, ELAVL1, ENSG00000289255, CCL25, CD320, ZNF414, NFILZ, ACTL9, ZNF559, ZNF559-ZNF177,
ENSG00000196605, SHFL, EIF3G, ICAM1, ICAM5, RAVER1, AC114271.1, TYK2, RNU7-140P, AP1M2, QTRT1, DNM2, MIR638, ENSG00000267174, RAB3D, TMEM205, CCDC159, ECSIT, ELOF1, ZNF627, ZNF823, ZNF700, ENSG00000267179, ZNF763, ZNF433-AS1,
ENSG00000213297, ZNF625, ZNF44, ZNF799, ENSG00000268744, ZNF709, ENSG00000269755, ZNF791, ZNF490, MAN2B1, WDR83, DHPS, ENSG00000285589, FBXW9, TNPO2, GET3, AC018761.2, FARSA, CALR, TRMT1, NACC1, ENSG00000267598, C19orf53, AC008686.1, MIR27A,
MIR23A, MIR24-2, DCAF15, ENSG00000141858, ENSG00000266913, DNAJB1, TECR, MIR639, NDUFB7, ENSG00000269552, AKAP8, AC005785.1, ENSG00000267241, CYP4F11, HSH2D, ENSG00000269243, EPS15L1, C19orf44, CALR3, NWD1, USE1, OCEL1, CCDC194, MVB12A, AC010319.3,
SLC27A1, UNC13A, FCHO1, ENSG00000273654, IL12RB1, MPV17L2, LSM4, PGPEP1, LRRC25, SSBP4, FKBP8, KXD1, UBA52, TMEM59L, SUGP1, MAU2, TSSK6, NDUFA13, ENSG00000258674, LPAR2, GMIP, ATP13A1, ZNF506, ENSG00000267581, ZNF93,
ZNF430, ZNF708, ZNF493, LINC01858, ZNF91, ZNF675, ZNF726, LOC105372348, C19orf12, ENSG00000289030, URI1, AC008507.2, CEP89, FAAP24, GARRE1, ZNF181, AC020910.5, GRAMD1A, ENSG00000269303, HPN-AS1, ENSG00000285526, FXYD3, ENSG00000221857, FXYD1, ENSG00000279619,
FXYD5, FAM187B, ENSG00000288942, FFAR1, FFAR3, LINC01531, ENSG00000288731, ENSG00000289246, DMKN, GAPDHS, TMEM147, TMEM147-AS1, ETV2, COX6B1, ZBTB32, IGFLR1, LIN37, ENSG00000280194, SDHAF1, WDR62, THAP8, ZNF146, ZNF565, ZFP14, ZNF566,
ZNF566-AS1, AC092295.1, ZNF260, ZNF461, ZNF790-AS1, ZNF790, ZNF345, ENSG00000291239, ZNF829, ZNF568, ZNF585A, ZNF585B, ZNF875, ZNF527, ZNF540, ZNF571, ZFP30, PSMD8, TSLIG3C, AC067969.2, ECH1, HNRNPL, AC011455.1, SIRT2, NFKBIB,
SARS2, MRPS12, AC010605.1, GMFG, ENSG00000290031, SAMD4B, AC011445.2, PLEKHG2, SUPT5H, DLL3, ENSG00000269519, LGALS17A, ENSG00000268088, RPS29P27, MIR6719, ENSG00000187534, PSMC4, ZNF546, ZNF780A, AC005614.1, ENSG00000269749, MAP3K10, AC118344.1, AKT2, ENSG00000279759,
SERTAD1, AC010271.2, SERTAD3, BLVRB, SPTBN4, NUMBL, ITPKC, COQ8B, SNRPA, ACTMAP, RAB4B, ENSG00000171570, EGLN2, HNRNPUL1, CCDC97, LOC105372401, B9D2, TMEM91, ENSG00000255730, AC243960.3, ENSG00000289298, LINC01480, RPS19, ARHGEF1, ZNF574,
ENSG00000289115, DEDD2, ZNF526, ERF, ENSG00000268643, PAFAH1B3, PRR19, MEGF8, PHLDB3, XRCC1, PINLYP, AC006213.2, ENSG00000267191, ZNF221, ZNF155, ZNF222, ENSG00000267022, ENSG00000267144, ZNF284, ZNF227, ZNF233, ZNF180, ENSG00000288773, ENSG00000236807, TOMM40,
ENSG00000267282, APOC1P1, RNU6-611P, GEMIN7, TRAPPC6A, BLOC1S3, ERCC2, ERCC1, RTN2, ENSG00000279407, FBXO46, MYPOP, ENSG00000269637, PNMA8C, CALM3, PPP5D1P, ENSG00000279161, DACT3, PRKD2, ARHGAP35, SAE1, LOC124904731, KPTN, ENSG00000268061, NAPA,
ELSPBP1, EMP3, SYNGR4, TMEM143, KDELR1, GRWD1, LMTK3, BCAT2, NUCB1, BAX, PPFIA3, C19orf73, CD37, AC011450.1, PIH1D1, ALDH16A1, RPS11, FCGRT, PRMT1, FUZ, PTOV1, PTOV1-AS1, TBC1D17, AKT1S1, MIR4750,
IL4I1, ATF5, NUP62, AC008655.2, ENSG00000142539, SPIB, C19orf48P, ENSG00000284711, KLKP1, CTU1, SIGLEC17P, ETFB, AC008750.5, ENSG00000269403, ENSG00000268889, CEACAM18, RPL9P33, SIGLEC14, ZNF577, ZNF649-AS1, ZNF615, ZNF614, ZNF432, AC011468.5, PPP2R1A,
ZNF766, ZNF480, AC010320.3, ZNF701, LOC137778871, ZNF83, ZNF600, ZNF888, ENSG00000269646, ENSG00000189348, ZNF765, RNU6-165P, TARM1, PRPF31, TFPT, CNOT3, RPS9, ENSG00000275210, LENG8, LENG8-AS1, PPP1R12C, HSPBP1, BRSK1, ZNF628, ENSG00000269859,
SSC5D, ZNF524, FIZ1, AC008735.4, ZNF580, ZNF444, GALP, ENSG00000266907, ENSG00000267145, ZNF667, ZNF805, ZNF304, AC005261.2, ZNF749, ZNF550, ZNF211, ZNF154, ZNF776, ZNF586, ZNF552, ENSG00000268750, ZNF587B, ZNF587, ZNF417, ENSG00000269476,
ZNF256, ENSG00000288830, ZNF544, ENSG00000283515, ERVK3-1, ZSCAN22, LOC105372480, ZNF497, ENSG00000268230, ENSG00000269054, ZNF584, ENSG00000232098, ZNF132, ENSG00000269473, SLC27A5, AC012313.9, CHMP2A, MZF1, RPL23AP79, FAM110C, TMEM18, TMEM18-DT, EIPR1, RNASEH1, RNASEH1-DT,
ENSG00000286905, RPS7, LOC124907726, ENSG00000289136, GRASLND, ENSG00000290050, ENSG00000236790, AC092617.1, ENSG00000236008, ENSG00000225642, ITGB1BP1, CPSF3, IAH1, YWHAQ, AC104794.2, LOC124900536, RRM2, NOL10, RN7SL832P, ROCK2, AC099344.2, LPIN1, LINC00276, NBAS, MYCNUT,
RAD51AP2, SMC6, ENSG00000235411, RHOB, ENSG00000290108, LOC107985792, ENSG00000235497, UBXN2A, SF3B6, FAM228B, ENSG00000289567, DTNB, ENSG00000286707, SELENOI, ADGRF3, SLC35F6, TMEM214, AGBL5-AS1, MPV17, EIF2B4, SNX17, ZNF513, ZNF512, ENSG00000259080, SUPT7L,
SLC4A1AP, MRPL33, ENSG00000277035, FOSL2, AC104695.4, TRMT61B, CLIP4, YPEL5, LBH, LCLAT1, CAPN14, EHD3, AL133247.1, SPAST, BIRC6, TTC27, ENSG00000119812, HEATR5B, GPATCH11, NDUFAF7, CEBPZ, LINC03063, RNU6-951P, ATL2, SRSF7,
GEMIN6, DHX57, MORN2, AC009413.2, LINC01819, AC010883.1, ENSG00000252804, DYNC2LI1, PREPL, CAMKMT, PRKCE, CRIPT, PIGF, TTC7A, MCFD2, MSH2, FBXO11, LOC100506235, LOC105369165, ERLEC1, ENSG00000115239, AC008280.3, TSPYL6, AC092839.2, RPS27A,
CLHC1, PPP4R3B-DT, PPP4R3B, ENSG00000225226, ENSG00000233723, ENSG00000228590, ENSG00000271707, REL, REL-DT, AC010733.2, ENSG00000274769, ENSG00000212978, DEMA1, AHSA2P, USP34, USP34-DT, LOC107985767, ENSG00000289855, CCT4, RPS20P9, MDH1, WDPCP, AC012368.1, PELI1, ENSG00000290118,
AFTPH, ENSG00000260101, LINC02579, ENSG00000288986, AC007880.1, SLC1A4, ACTR2, ENSG00000273763, LOC105369167, ENSG00000237979, VTRNA2-2P, LOC101927661, ETAA1, LINC01829, PPP3R1-AS1, AC017083.1, GFPT1, NFU1, AAK1, LINC01816, C2orf42, PCYOX1, SNRPG, MCEE, MPHOSPH10,
ZNF638, EXOC6B, SFXN5, SMYD5, EGR4, TPRKB, DUSP11, DGUOK, TET3, ENSG00000257800, AC073263.1, MTHFD2, AC073263.2, DCTN1, INO80B, INO80B-WBP1, MRPL53, PCGF1, DQX1, LOC102724482, GCFC2, AC005034.6, ENSG00000200488, REG3A, AC011754.1,
CTNNA2, ENSG00000213400, TGOLN2, ENSG00000290110, AC062037.3, MAT2A, PARTICL, RNU1-38P, POLR1A, PTCD3, ENSG00000251974, KDM3A, RMND5A, ENSG00000266931, ANAPC1P2, RNU2-63P, LOC105374852, KRCC1, IGKV1D-17, ENSG00000230964, ENSG00000286156, MRPS5, ZNF514, ZNF2, ENSG00000289685,
ENSG00000235129, SNRNP200, LOC105373496, TMEM131, UNC50, COA5, TSGA10, LIPT1, ENSG00000273155, CHST10, PDCL3, ENSG00000234169, ENSG00000230140, RPL31, AC016738.1, SNORD89, ENSG00000281162, ENSG00000289167, IL1R2, SLC67A2, TMEM182, MRPS9, MRPS9-AS2, ENSG00000290119, ENSG00000238250,
GCC2, LIMS1, GCC2-AS1, RANBP2, NPHP1, MTLN, AC108463.3, ANAPC1, RN7SL297P, RGPD8, POLR1B, ENSG00000234174, PAX8, ZNG1B, ACTR3, ACTR3-AS1, DDX18, ENSG00000226856, TMEM37, EPB41L5, LINC01101, AC073257.2, RNU4ATAC, ENSG00000265451, LOC105373593,
ENSG00000286481, ERCC3, AC068282.1, MAP3K2, IWS1, AC012306.2, SMPD4, MZT2B, VMA22, IMP4, SMPD4BP, MZT2A, LINC03124, AJ239322.2, MIR3679, ENSG00000228098, RAB3GAP1, R3HDM1, ZRANB3, LCT-AS1, MANEALP1, DARS1, DARS1-AS1, CXCR4, ARHGAP15,
ENSG00000231758, ZEB2, ZEB2-AS1, ENSG00000275372, ENSG00000276706, OTX2P2, ACVR2A, ORC4, MBD5, RBM43, ARL5A, NR4A2, RNU6-580P, BAZ2B, MARCHF7, AC009961.1, LY75, LY75-CD302, LINC02478, LINC01806, IFIH1, GCA, AC011303.1, CSRNP3, GALNT3,
AC009495.3, TTC21B, AC007556.1, FASTKD1, PPIG, PHOSPHO2, CFAP210, ENSG00000213160, SSB, ERICH2, ENSG00000234350, TLK1, CYBRD1, HAT1, METAP1D, DLX2, DLX2-DT, ENSG00000232555, PDK1, ENSG00000225205, CDCA7, LOC100129456, CIRSR, SCRN3, GPR155,
ENSG00000226853, WIPF1, NFE2L2, AC079305.1, IFT70B, PDE11A, CHROMR, PRKRA, PJVK, ENSG00000237298, CCDC141, AC068196.1, ENSG00000234663, ENSG00000260742, PDE1A, DUSP19, NUP35, ENSG00000225406, ZC3H15, ENSG00000227227, CALCRL, TFPI, WDR75, ENSG00000288866, ASNSD1,
ASDURF, ENSG00000286165, PMS1, ORMDL1, NAB1, AC006460.1, GLS, STAT1, STAT4, NABP1, ENSG00000288900, ENSG00000233766, LINC01825, LINC01827, SLC39A10, DNAH7, AC114760.2, SF3B1, COQ10B, HSPE1, HSPD1, HSPE1-MOB4, PLCL1, SPATS2L, RNY4P34,
SGO2, BZW1, BZW1-AS1, RNU6-312P, NDUFB3, HYCC2, CFLAR-AS1, CASP8, ENSG00000289698, STRADB, TRAK2, TMEM237, AC007279.2, NOP58, SNORD70B, ENSG00000226261, AC064836.2, ICA1L, CYP20A1, ENSG00000289294, ABI2, AC080075.1, LOC100287498, CD28, INO80D,
ENSG00000227946, ZDBF2, FASTKD2, MDH1B, METTL21A, SAILR, PLEKHM3, LOC105373854, ENSG00000228111, RPE, KANSL1L, AC006994.2, IKZF2, AC079610.1, LINC01963, AC098820.3, LOC100533848, ARPC2, TMBIM1, CATIP-AS1, ENSG00000288819, RNF25, STK36, LOC124906119, IHH,
STK16, GLB1L, TUBA4A, DNPEP-AS1, INHA, OBSL1, ENSG00000228909, MIR4268, RNF228, FARSB, CUL3, DOCK10, MIR5702, RHBDD1, ENSG00000290086, MFF, MFF-DT, SCYGR10, ENSG00000229172, TRIP12, FBXO36, SP110, SP140, SP140L, ENSG00000289157,
RNU6-268P, ITM2C, ENSG00000235013, MIR4777, AC017104.1, ENSG00000283312, LINC00471, AC017104.6, MIR1244-1, COPS7B, PDE6D, DIS3L2, AC019130.1, EIF4E2, TIGD1, MIR5001, RNU6-107P, ATG16L1, USP40, ENSG00000242366, ENSG00000232690, ENSG00000278593, COPS8, COPS8-DT, RAMP1,
ENSG00000279484, MIR4269, ANKMY1, GPR35, MTERF4, ENSG00000289253, HDLBP, DTYMK, ING5, ENSG00000235151, PDCD1, ENSG00000289556, ENSG00000220804, C20orf96, SOX12, NRSN2-AS1, TRIB3, RBCK1, TBC1D20, CSNK2A1, FAM110A, FKBP1A, ENSG00000274322, MIR6869, SIRPB1,
ENSG00000260861, SIRPG-AS1, ENSG00000234282, ENSG00000232528, LOC100289473, SIRPA, PDYN-AS1, ENSG00000226644, ENSG00000286022, AL121899.4, SNRPB, ZNF343, ENSG00000256566, NOP56, MIR1292, IDH3B, ENSG00000228293, PTPRA, MRPS26, UBOX5, FASTKD5, ITPA, ENSG00000289494, DNAAF9, AP5S1,
RNF24, RASSF2, TMEM230, CDS2, GPCPD1, RNU1-55P, ENSG00000215589, TRMT6, MCM8, ENSG00000286235, TMX4, ENSG00000229766, RPL23AP6, MKKS, LOC128706666, ENSG00000230990, AL121782.1, TASP1, ESF1, NDUFAF5, AIMP1P1, KIF16B, AL121892.1, ENSG00000220540, RNU6-27P,
ENSG00000218902, RBBP9, SMIM26, ENSG00000284776, LINC00652, LCDR, SLC24A3-AS1, ENSG00000232675, RIN2, CFAP61, CRNKL1, RN7SL690P, LINC01431, ENSG00000232595, GINS1, ENSG00000227195, MCTS2, TPX2, ENSG00000289492, HCK, AL121583.1, COMMD7, ENSG00000285382, MAPRE1, ENSG00000236388,
MAP1LC3A, ENSG00000279253, MMP24OS, ENSG00000235214, EIF6, FER1L4, ROMO1, NFS1, AL035420.1, NORAD, DLGAP4, TGIF2, DLGAP4-AS1, TGIF2-RAB5IF, MTCL2, TLDC2, RBL1, AL136172.1, TGM2, SNHG17, RALGAPB, PPP1R16B, RN7SL116P, DHX35, ENSG00000261431,
AL023803.3, ENSG00000229976, AL009050.1, SNHG35, TOP1, LPIN3, SRSF6, ENSG00000288000, IFT52, Z98752.4, TOX2, OSER1, OSER1-DT, SERINC3, PKIG, ADA, TOMM34, PIGT, UBE2C, ZSWIM1, PCIF1, AL162458.1, SLC35H1, ENSG00000283757, LOC101927377,
ENSG00000289329, ENSG00000224565, RNU6-563P, LINC01523, AL121888.2, LINC00494, AL137078.1, ARFGEF2, ZNFX1, ZFAS1, SNORD12C, ENSG00000274760, ENSG00000277830, RNU6-919P, SLC9A8, SPATA2, ENSG00000231265, PEDS1-UBE2V1, PEDS1, AL161937.1, LINC01275, RIPOR3, RIPOR3-AS1, DPM1, MOCS3,
ENSG00000275958, AL121902.1, ENSG00000236352, MIR4756, RNU4ATAC7P, ENSG00000185834, AURKA, CSTF1, CASS4, RNU6-929P, RAE1, ENSG00000124097, ZBP1, VAPB, LINC01711, STX16, STX16-NPEPL1, GNAS, CTSZ, PRELID3B, PHACTR3, ENSG00000130703, AL357033.3, LINC00659, ENSG00000236527,
DIDO1, GID8, FNDC11, HELZ2, RTEL1, AL121845.4, TPD52L2, ENSG00000268858, SAMD10, OPRL1, RGS19, AL121581.2, NPBWR2, HSPA13, SAMSN1, NRIP1, AJ009632.2, ENSG00000244676, C21orf91, ENSG00000229336, ENSG00000231136, AP000146.1, RWDD2B, MAP3K7CL, KRTAP22-2,
MIS18A, IFNAR2, ENSG00000223799, IL10RB, USF1P1, DNAJC28, ITSN1, CRYZL1, ENSG00000237945, ATP5PO, LOC124905013, ENSG00000159216, CLDN14, AP000696.2, VPS26C, AP001412.1, AP001437.1, AP001437.2, GET1, GET1-SH3BGR, MX2, RIPK4, ENSG00000289513, AP001619.1, C2CD2,
RNA5SP492, TFF1, RNU6-1149P, RSPH1, RSPH1-DT, NDUFV3, PDXK, CSTB, TMEM97P1, RRP1, AATBC, ENSG00000289546, RNU6-859P, PFKL, ADARB1, SPATC1L, ENSG00000228404, C21orf58, PCNT, PRMT2, ATP6V1E1, LINC00528, ARL2BPP10, TUBA8, HIRA,
UFD1-AS1, C22orf39, UFD1, CDC45, DGCR8, TRMT2A, RANBP1, AC007731.5, SNAP29, PI4KA, CRKL, ENSG00000285314, MIR649, AP000553.9, IGLVI-70, ENSG00000253794, PRAMENP, ENSG00000228161, ENSG00000253874, IGLV8-61, ENSG00000263366, ENSG00000233720, IGLV4-60, ENSG00000227710, IGLV6-57,
ENSG00000275772, IGLV3-7, ENSG00000253234, ENSG00000211678, LOC124905170, RSPH14, ENSG00000234928, ENSG00000227755, GUSBP11, ENSG00000290440, SMARCB1, MIF, CABIN1, ADORA2A, GRK3-AS1, SRRD, TFIP11, TFIP11-DT, Z93930.2, ZNRF3, C22orf31, KREMEN1, RHBDD3, EWSR1, NF2,
ASCC2, MTMR3, ENSG00000249590, OSBP2, ENSG00000237977, MORC2, TUG1, INPP5J, RNU6-1128P, DRG1, EIF4ENIF1, AL096701.4, SFI1, RPS26P59, PISD, PRR14L, DEPDC5, AL008723.1, ISX, TOM1, AL008635.1, Z82244.2, Z82244.1, APOL2, MYH9,
MYH9-DT, AL022313.2, EIF3D, IFT27, NCF4, CSF2RB, ENSG00000231467, TMPRSS6, ENSG00000235237, GGA1, TRIOBP, ANKRD54, MIR658, EIF3L, MICALL1, PICK1, Z98749.1, DDX17, GTPBP1, APOBEC3B, APOBEC3C, ENSG00000284554, APOBEC3D, APOBEC3F, APOBEC3G,
ENSG00000225720, APOBEC3H, TAB1, MIEF1, ATF4, ADSL, ENSG00000284431, RBX1, MIR1281, EP300, RANGAP1, ACO2, SNU13, C22orf46P, CCDC134, CENPM, WBP2NL, POLDIP3, Z93241.1, RNU12, CYB5R3, ARFGAP3, TTLL1-AS1, TTLL1, MCAT,
EFCAB6, EFCAB6-DT, SULT4A1, SAMM50, PARVB, AL031595.2, PRR5, PRR5-ARHGAP8, KIAA0930, LOC124905134, AL121672.1, LOC105377205, MIR6821, MOV10L1, AL034546.1, TUBGCP6, ENSG00000288871, RPL23AP82, AC066595.2, IL5RA, SETMAR, BRPF1, RPUSD3, JAGN1, EMC3,
ENSG00000291224, FANCD2, ENSG00000291078, GHRL, NUP210, CCDC174, NR2C2, FGD5-AS1, MRPS25, SH3BP5, MIR4270, BTD, AC090945.1, AC090953.2, RFTN1, LINC00690, AC010139.1, ENSG00000226441, TBC1D5, AC144521.1, RAB5A, EFHB, KAT2B, UBE2E2, UBE2E2-DT,
NKIRAS1, TOP2B, MIR4442, NGLY1, AZI2, ZCWPW2, ENSG00000283563, ENSG00000287774, CMTM7, CNOT10, PDCD6IP, PDCD6IP-DT, LRRFIP2, DLEC1, XYLB, ENSG00000231243, WDR48, SCN11A, ENSG00000284669, SLC25A38, AC104850.2, ZNF620, LOC105377043, AC099541.1, SS18L2,
SEC22C, ENSG00000289558, NKTR, CCDC13, ENSG00000232375, ENSG00000271192, AC006058.3, TCAIM, AC104187.1, ZNF852, ZNF501, TMEM42, MIR564, SACM1L, ENSG00000230530, LZTFL1, AC099782.2, CCR9, ENSG00000236930, CCR5, LINC02009, SETD2, ENSG00000227398, PTPN23, PTPN23-DT
